# SALL3 (spalt like transcription factor 3)

Organism: Homo sapiens
Source: ChEA3 tissue library, endocrine glands
Content: genes co-expressed with the factor in samples of this tissue

Co-expressed genes (300):
CYP4F32P, PPY2P, SIGLEC7, GRK1, BTBD17, AC073464.7, NMU, MAPKBP1, EBF4, MYH3, TSPEAR, KCTD16, DOC2GP, SYCE1, ENTREP1, TARDBPP2, CTD-3187F8.6, GLB1L2, EMID1, TRPC2, FAM157A, ABO, RP11-250H24.2, ITLN2, MYMK,
OR5H8, MROH6, FBF1, GSTM2, RP11-206L10.2, OR10AB1P, WNT3A, IGFALS, C14orf180, PKNOX1, TTYH2, THBS3, RP11-274B21.12, THBS4, ARHGEF19, GOLGA8M, TNP1, CLDN9, AC090958.1, CR392000.1, RP6-24A23.6, MYOD1, EGR1, NYNRIN, STRCP1,
RP11-949J7.8, RP11-552J9.11, CDK3, GFOD3P, NR4A1, IGHV3OR16-13, AGAP9, GS1-124K5.8, CYP4F60P, ARVCF, RP11-392E22.9, RP11-685B14.3, ABI3BP, RP11-419C5.2, MC1R, C16orf46, AKAP4, RP11-274B21.2, BNIP3P17, SMO, VXN, CTB-161M19.2, MYBPH, LGI3, ANO1,
TP53I11, NEURL4, RP11-672F9.1, TIE1, OR5AH1P, LMNTD2, RP11-506K19.1, CRB3P1, RP11-392E22.5, RP11-322E11.6, EFS, CTD-2302A16.2, IER2, MYO15B, ETDB, CTD-2542C24.14, MYCN, PBX2, AC144568.4, CCDC183, KCNJ10, LILRA3, NRBP2, KDM4E, RP11-551L14.8,
ATE1OSP, FAM181A, GREP1, RP11-58C22.1, AC136616.2, RP11-22B23.2, CRAMP1, MUC3A, GS1-600G8.4, ZNF512, ACOX2, AC090958.5, CYP4F25P, RP11-295P9.13, MBL3P, ZNF337, OR6E1P, TKTL2, TNFRSF13B, CTD-2649C14.1, AC007875.2, PCP2, CWH43, AC097374.2, OR7E12P,
SPEM1, MT1DP, RP11-474N8.9, AP005242.1, RP11-403P17.5, C5orf67, AC018804.6, RP11-360D2.1, OFD1P6Y, LY6L, RP11-513O17.1, H2BC2P, MAPK15, OR10R2, AC138035.3, JAG2, PRM1, ALKAL1, CTD-2313N18.7, ATP8A2P1, ADAM5, CLEC12B, KRT89P, PPP1R2P2, XXBAC-BPG181B23.6,
TEX21P, ALX3, RP11-248C1.3, AC213203.1, RP11-73B2.6, AL450992.6, RP11-231I13.2, ACTC1, GGTLC1, EVPL, AC010547.9, ELOCP20, MYLK2, SUMO2P19, AC007228.8, RPS21P1, RP11-96L14.8, LAG3, AC000095.9, RP11-368M16.7, CH17-472G23.1, CTD-2285G11.1, RP11-343C2.7, SORD2P, BOD1L2,
RP11-204M4.2, PRM2, BMS1P3, CATSPERZ, RP11-141C7.2, TDH, RGS5, PCBP2, RP11-402G3.5, UGT2B17, ARHGEF4, XXBAC-BPG32J3.20, SPINK7, RP11-544M22.3, RP11-249L12.1, RP11-262H14.11, TRBV27, RP11-746M1.2, BBOF1, RP11-104H15.12, ZNF316, CYP4F24P, BMS1P21, PPP1R2, R3HDM2,
AC093063.2, AQP5, RP11-106M3.2, RP11-903H12.5, RP11-84A14.6, RP3-465N24.5, RP11-475I24.7, IL22RA1, TTC36, RPS21P4, IFNG, MEI4, NBPF5P, TEX26, TPTEP1, CHTOP, ANKRD62P1, PFN1P10, H3-4, SYNM, CTD-2134P3.2, PLA2G4F, MS4A15, AC005779.2, DPPA2P4,
RP11-645C24.4, MT1XP1, OR6M3P, CXorf49, CXorf49B, KLRA1P, MCHR2, ENPP7P1, SAA2-SAA4, PARP4P3, AC009120.3, RP11-382B18.5, RP11-266K4.1, AC098826.5, RP11-146B14.1, AC005041.11, PLEKHG3, DDN, AC003958.1, KRT41P, CCDC179, ISCA1P3, SSPN, RP11-508N22.9, CERS4,
RP11-794P6.2, GUCY2C, RP11-23J9.6, CALML3, RPSAP41, ACOT6, DEFB109A, PPP1R2B, PRB3, RP11-141C7.5, OR14A2, RP11-119D9.4, RPSAP65, HSFY2, CASP1P2, CCPG1, CXorf51B, HCG27, PLGLB2, OR7E101P, DEFB131A, ENPP7P4, IQCF4P, KIAA0040, CAPN3,
BP-2171C21.2, TUBA3D, MT1X, RP11-403F21.4, RP11-690I21.3, RNY4P13, RP11-73B2.3, NUPR2, RP1-172N19.1, RP11-369J21.13, MIPEPP3, RP4-777O23.3, RP11-303G3.6, AC131097.4, SMCP, RP11-407P15.1, RP11-100G15.10, OR5E1P, RNASE11, RPL23AP1, OR2A9P, RP11-192I24.1, ADIRF, RP5-937E21.8, HMGB1P35
